# nucleotidyltransferase activity

Organism: Escherichia coli K-12
Source: Gene Ontology annotations
Aspect: molecular function
Evidence codes: IBA biological aspect of ancestor; IDA direct assay; IEA electronic annotation

Catalysis of the transfer of a nucleotidyl group from one compound (donor) to another (acceptor).

Genes annotated directly (6):
- dapD (tetrahydrodipicolinate succinylase): enables, IBA
- tsaC (L-threonylcarbamoyladenylate synthase): enables, IDA PMID:23072323; IEA
- thiF (sulfur carrier protein ThiS adenylyltransferase): enables, IBA
- moeB (molybdopterin-synthase adenylyltransferase): enables, IBA
- entF (apo-serine activating enzyme): enables, IDA PMID:9485415
- mobA (molybdenum cofactor guanylyltransferase): enables, IBA; IEA

Genes annotated directly: enables, IEA (12):
cca, cpsB, dnaG, glgC, glnD, glnE, hldE, mocA, nadD, pcnB, selO, ydcK

Further genes annotated to more specific terms (58):
- cdgI (putative c-di-GMP binding protein CdgI)
- cdsA (CDP-diglyceride synthetase)
- citX (apo-citrate lyase phosphoribosyl-dephospho-CoA transferase)
- coaD (pantetheine-phosphate adenylyltransferase)
- cobU (cobinamide-P guanylyltransferase/cobinamide kinase)
- cysD (sulfate adenylyltransferase subunit 2)
- cysN (sulfate adenylyltransferase subunit 1)
- dgcC (diguanylate cyclase DgcC)
- dgcE (diguanylate cyclase DgcE)
- dgcF (putative diguanylate cyclase DgcF)
- dgcI (putative diguanylate cyclase DgcI)
- dgcJ (diguanylate cyclase DgcJ)
- dgcM (diguanylate cyclase DgcM)
- dgcN (diguanylate cyclase DgcN)
- dgcP (diguanylate cyclase DgcP)
- dgcQ (diguanylate cyclase DgcQ)
- dgcT (putative diguanylate cyclase DgcT)
- dgcZ (diguanylate cyclase DgcZ)
- dinB (DNA polymerase IV)
- dnaE (DNA polymerase III subunit alpha)
- dnaN (beta sliding clamp)
- dnaQ (DNA polymerase III subunit epsilon)
- dosC (diguanylate cyclase DosC)
- fic (putative adenosine monophosphate--protein transferase Fic)
- fliA (RNA polymerase sigma factor FliA)
- galF (UTP:glucose-1-phosphate uridylyltransferase, low activity)
- galT (galactose-1-phosphate uridylyltransferase)
- galU (UTP--glucose-1-phosphate uridylyltransferase)
- glmU (fused N-acetylglucosamine-1-phosphate uridyltransferase and glucosamine-1-phosphate acetyltransferase)
- holA (DNA polymerase III subunit delta)
- holB (DNA polymerase III subunit delta')
- holC (DNA polymerase III subunit chi)
- holD (DNA polymerase III subunit psi)
- holE (DNA polymerase III subunit theta)
- ispD (2-C-methyl-D-erythritol 4-phosphate cytidylyltransferase)
- kdsB (3-deoxy-manno-octulosonate cytidylyltransferase)
- mog (molybdopterin adenylyltransferase)
- nadR (DNA-binding transcriptional repressor/NMN adenylyltransferase NadR)
- pdeI (putative cyclic di-GMP phosphodiesterase PdeI)
- pnp (polynucleotide phosphorylase)
- polA (DNA polymerase I)
- polB (DNA polymerase II)
- rfbA (glucose-1-phosphate thymidylyltransferase 1)
- rffH (glucose-1-phosphate thymidylyltransferase 2)
- ribF (bifunctional riboflavin kinase/FMN adenylyltransferase)
- rph (truncated RNase PH)
- rpoA (RNA polymerase subunit alpha)
- rpoB (RNA polymerase subunit beta)
- rpoC (RNA polymerase subunit beta')
- rpoD (RNA polymerase sigma factor RpoD)
- rpoS (RNA polymerase sigma factor RpoS)
- rpoZ (RNA polymerase subunit omega)
- thiI (tRNA uridine 4-sulfurtransferase)
- umuC (DNA polymerase V catalytic protein)
- umuD (DNA polymerase V protein UmuD)
- uspG (universal stress protein G)
- yciO (putative RNA-binding protein YciO)
- ynbB (putative CDP-diglyceride synthase)

Identifier: GO:0016779
Parent terms: is a transferase activity, transferring phosphorus-containing groups
Child terms with annotated genes: polyribonucleotide nucleotidyltransferase activity (1); glucose-1-phosphate thymidylyltransferase activity (2); tRNA nucleotidyltransferase activity (1); DNA polymerase activity (13); [glutamine synthetase]-adenylyl-L-tyrosine phosphorylase activity (1); holo-citrate lyase synthase activity (1); diguanylate cyclase activity (14); L-threonylcarbamoyladenylate synthase activity (2); adenylyltransferase activity (16); cytidylyltransferase activity (7); guanylyltransferase activity (3); uridylyltransferase activity (6); RNA polymerase activity (9)
